Organism: Homo sapiens
Source: Enrichr library Orphanet Augmented 2021
Set type: genes associated with a disease
Resource: http://www.orphadata.org/

Genes (101):
- A2M (alpha-2-macroglobulin)
- ABCC3 (ATP binding cassette subfamily C member 3)
- ACSM5 (acyl-CoA synthetase medium chain family member 5)
- ADGRF5 (adhesion G protein-coupled receptor F5)
- ADH1B (alcohol dehydrogenase 1B (class I), beta polypeptide)
- ADH1C (alcohol dehydrogenase 1C (class I), gamma polypeptide)
- AGT (angiotensinogen)
- AKR1C1 (aldo-keto reductase family 1 member C1)
- AKR1C2 (aldo-keto reductase family 1 member C2)
- AKR1C3 (aldo-keto reductase family 1 member C3)
- ALDH1A1 (aldehyde dehydrogenase 1 family member A1)
- ALDH1L1 (aldehyde dehydrogenase 1 family member L1)
- AOX1 (aldehyde oxidase 1)
- APOC1 (apolipoprotein C1)
- APOE (apolipoprotein E)
- APOL1 (apolipoprotein L1)
- AZGP1 (alpha-2-glycoprotein 1, zinc-binding)
- BHMT2 (betaine--homocysteine S-methyltransferase 2)
- C1QA (complement C1q A chain)
- C1QB (complement C1q B chain)
- C1QC (complement C1q C chain)
- C1QTNF1 (C1q and TNF related 1)
- C1R (complement C1r)
- C1S (complement C1s)
- C2 (complement C2)
- C3 (complement C3)
- C4A (complement C4A (Chido/Rodgers blood group))
- C4B (complement C4B (Chido/Rodgers blood group))
- C6 (complement C6)
- CCL14 (C-C motif chemokine ligand 14)
- CCL21 (C-C motif chemokine ligand 21)
- CES1 (carboxylesterase 1)
- CFB (complement factor B)
- CFH (complement factor H)
- CFI (complement factor I)
- CLDN1 (claudin 1)
- CP (ceruloplasmin)
- CPM (carboxypeptidase M)
- CTSB (cathepsin B)
- CX3CL1 (C-X3-C motif chemokine ligand 1)
- CXCL2 (C-X-C motif chemokine ligand 2)
- CYP27A1 (cytochrome P450 family 27 subfamily A member 1)
- DCN (decorin)
- DEFB1 (defensin beta 1)
- DEPP1 (DEPP autophagy regulator 1)
- DPT (dermatopontin)
- ECM2 (extracellular matrix protein 2)
- EPAS1 (endothelial PAS domain protein 1)
- F3 (coagulation factor III, tissue factor)
- FAM20A (FAM20A golgi associated secretory pathway pseudokinase)
- FMO2 (flavin containing dimethylaniline monoxygenase 2)
- FMO3 (flavin containing dimethylaniline monoxygenase 3)
- FMOD (fibromodulin)
- GPNMB (glycoprotein nmb)
- GPX3 (glutathione peroxidase 3)
- GSN (gelsolin)
- HNMT (histamine N-methyltransferase)
- HSD11B1 (hydroxysteroid 11-beta dehydrogenase 1)
- IGFBP7 (insulin like growth factor binding protein 7)
- IL1R1 (interleukin 1 receptor type 1)
- IL33 (interleukin 33)
- IL36R (interleukin 36 receptor)
- LTBR (lymphotoxin beta receptor)
- MAOB (monoamine oxidase B)
- MT1M (metallothionein 1M)
- NNMT (nicotinamide N-methyltransferase)
- NUPR1 (nuclear protein 1, transcriptional regulator)
- OSMR (oncostatin M receptor)
- PDK4 (pyruvate dehydrogenase kinase 4)
- PLD1 (phospholipase D1)
- PLPP3 (phospholipid phosphatase 3)
- PLSCR4 (phospholipid scramblase 4)
- PON3 (paraoxonase 3)
- RARRES1 (retinoic acid receptor responder 1)
- RARRES2 (retinoic acid receptor responder 2)
- RBP4 (retinol binding protein 4)
- RIN2 (Ras and Rab interactor 2)
- RNASE1 (ribonuclease A family member 1, pancreatic)
- SAA1 (serum amyloid A1)
- SAA2 (serum amyloid A2)
- SAA4 (serum amyloid A4, constitutive)
- SDC4 (syndecan 4)
- SEC16B (SEC16 homolog B, endoplasmic reticulum export factor)
- SELENOP (selenoprotein P)
- SERPINA1 (serpin family A member 1)
- SERPINA3 (serpin family A member 3)
- SERPINF1 (serpin family F member 1)
- SERPINF2 (serpin family F member 2)
- SERPING1 (serpin family G member 1)
- SLC22A3 (solute carrier family 22 member 3)
- SLCO2B1 (solute carrier organic anion transporter family member 2B1)
- SLPI (secretory leukocyte peptidase inhibitor)
- SVEP1 (sushi, von Willebrand factor type A, EGF and pentraxin domain containing 1)
- SYNPO (synaptopodin)
- TCIM (transcriptional and immune response regulator)
- TGFBI (transforming growth factor beta induced)
- TGM2 (transglutaminase 2)
- TM4SF1 (transmembrane 4 L six family member 1)
- TNS1 (tensin 1)
- TREM2 (triggering receptor expressed on myeloid cells 2)
- UBD (ubiquitin like modifier D)

Set: Complement component 3 deficiency ORPHA:280133
